# germline ring canal formation

Organism: Drosophila melanogaster
Source: Gene Ontology annotations
Aspect: biological process
Evidence codes: IMP mutant phenotype

Assembly of the cytoplasmic bridges between developing spermatogonial or oogonial cysts.

Genes annotated directly (2):
- cher (cheerio): involved in, IMP PMID:12885568
- Mbs (Myosin binding subunit): involved in, IMP PMID:20542024

Further genes annotated to more specific terms (14):
arm Btk Cortactin flw fwd Hsp60C hts kel pcs Pen polo rngo scra Src64B

Identifier: GO:0030725
Parent terms: is a cellular process involved in reproduction in multicellular organism; is a intercellular bridge organization
Child terms with annotated genes: female germline ring canal formation (12); male germline ring canal formation (3)
